Organism: Homo sapiens
Source: Harmonizome dataset CTD Gene-Disease Associations
Set type: disease
Association: gene-disease associations by manual literature curation
Measurement: association by literature curation

Genes (14):
ATP7B, CP, LOX, LOXL2, ANXA5, PRNP, APOE, SOD1, HSPA1L, TP53, APP, CASP3, GPX1, HMOX1

Set: Hepatolenticular Degeneration
OMIM mapping confirmed by DO. [SN]. (Human Disease Ontology, DOID_893)
Link: http://ctdbase.org/detail.go?type=disease&acc=MESH:D006527
